Gene set: hsa-miR-653
Species: Homo sapiens
Database: Harmonizome dataset TargetScan Predicted Nonconserved microRNA Targets
Description: microRNA 653. microRNAs (miRNAs) are short (20-24 nt) non-coding RNAs that are involved in post-transcriptional regulation of gene expression in multicellular organisms by affecting both the stability and translation of mRNAs. miRNAs are transcribed by RNA polymerase II as part of capped and polyadenylated primary transcripts (pri-miRNAs) that can be either protein-coding or non-coding. The primary transcript is cleaved by the Drosha ribonuclease III enzyme to produce an approximately 70-nt stem-loop precursor miRNA (pre-miRNA), which is further cleaved by the cytoplasmic Dicer ribonuclease to generate the mature miRNA and antisense miRNA star (miRNA*) products. The mature miRNA is incorporated into a RNA-induced silencing complex (RISC), which recognizes target mRNAs through imperfect base pairing with the miRNA and most commonly results in translational inhibition or destabilization of the target mRNA. The RefSeq represents the predicted microRNA stem-loop. [provided by RefSeq, Sep 2009] (NCBI Entrez Gene Database, 724023)
Link: http://www.targetscan.org/cgi-bin/targetscan/vert_70/targetscan.cgi?mirg=hsa-miR-653
Set type: microRNA
Association: target gene-microRNA associations predicted using nonconserved miRNA seed sequences
Measurement: association by computational motif search

Genes (354):
SARAF, NKIRAS1, LAMTOR3, NT5C1B, TIMMDC1, UBR3, RNF138, PIGG, NFATC4, IPCEF1, HCN1, TTC39B, CEBPG, MPZL2, BRCA2, TOP2B, IQCB1, IGF2R, ELOVL3, DNAAF5, ANO6, EIF1AX, ETV7, TF, SDHC,
ALOX12B, RSF1, DCHS2, ARID1A, ZNF365, UBC, HMGCR, GBA3, SLC6A15, PSMD8, TRMT13, STK17A, MBIP, TMEM38B, EYS, GNAL, KCTD15, CLVS1, NKG7, GOLGA7, RAG2, GJD3, MAP7D3, SMAD9, EDNRA,
NPM3, SIX2, NARS1, RBMXL3, PDE6C, PKHD1L1, DUSP10, LUC7L2, SLC25A24, FAM229B, MYOCD, MSRA, RSBN1L, FAM135A, PGRMC2, ANKRD20A2P, ANKRD20A3P, ANKRD20A1, ANKRD31, ANKRD20A4P, CALB1, DMXL1, LMBRD2, NMNAT1, POFUT1,
KIF23, DENND4A, RECQL, GYPA, RBMXL1, TNFRSF8, BNIP3L, LYVE1, CYP4B1, AGL, SEC14L5, DELE1, RCOR2, MUC7, ZNF845, CCDC179, ACYP2, VPS26C, KRTAP2-3, ABHD18, LRRC19, TIAM1, SEC24A, LYPLAL1, PAX4,
GLRX, KCNJ13, MARCHF6, FLRT3, FOXD4L4, FOXD4L5, DUSP18, RBMX, QKI, SLC35F1, UPRT, FER1L5, IFIT1, SCFD1, PTPRG, SERP1, HUS1, RCBTB1, CCDC93, FCGR2B, CLIP1, VMA21, ERAP2, MMP13, NAA15,
FOXN2, POPDC3, CCER1, TMEM184A, GPR61, KCTD14, LIAS, PRELID3B, LILRB2, ZNF230, RRH, RAB5A, SPICE1, MTTP, PJA1, SAP30L, RBMS2, NNT, RALYL, NFXL1, ANKRD29, KLHL2, MBNL2, SLC2A2, SLC25A18,
LGALS8, STK39, RSU1, PDS5B, RFXAP, MYCT1, DYNAP, CC2D2B, RNF187, GTPBP8, NAGA, YLPM1, NUP93, ZNF680, COL4A4, GNB4, WWC2, SETBP1, EEF1AKMT2, ZFYVE16, KRIT1, RUFY2, RNLS, TDP2, ZNF273,
GATB, OLFML1, NHSL1, DSC3, PGM3, SAV1, BCL6B, FCRL4, LHX9, MFRP, TENT5D, CLU, MTRNR2L10, CCDC141, ZNF138, ZNF862, INTS6L, ZNF660, NKAIN3, RBBP4, NF1, SGIP1, PLPPR5, TBX22, BZW2,
PAPLN, PTGER3, MSX1, KRTAP1-1, ZNF776, BAGE, UBE2D1, STRA6, CTBS, SMR3A, HSDL2, RNF32, NRK, ZNF781, FAM91A1, HAUS2, SRP19, MRPL19, ZDHHC17, SLITRK2, QDPR, TRAF3, DNAJB9, PCDH18, MID1,
CSTF3, TMEM215, LILRA3, ZNF334, FAABTP, CD160, PKHD1, UBE2F, NSMCE4A, GJA1, MAP7, MAT2B, RFESD, OTC, PBX1, MTRR, TTPA, FFAR4, CES5A, VPREB3, DCLRE1B, OIP5, ASPN, EFS, DDO,
MRPS16, AKIRIN1, INSIG1, BIRC6, DNAJB7, RALA, TAP1, XPA, PRSS35, ITPRID1, INTS2, TUBE1, FAT4, EVI2A, STRBP, XKR8, SPOPL, FCGR1A, FCGR1BP, DTWD1, ZNG1F, CIAO1, MRPL42, ZNG1A, SLCO2B1,
RAP2A, PPM1A, RNMT, ATP10B, KLRC4, MVP, RBM12B, UBN1, HGSNAT, DLGAP5, GAPT, CDC42BPA, CAPN7, DOCK7, PLGRKT, TMPRSS15, RGS17, CLEC12B, CDCA7L, PTPRZ1, ZNG1B, SSTR1, LOC100130451, ZNF471, DUSP12,
TRIM23, AK3, AFMID, SEC24B, TEX101, MFSD6, GEMIN2, PCSK6, CRISP1, HNRNPK, CALML4, GLRA3, CTSC, SP100, CD244, RCSD1, UNKL, WBP2NL, ANKRD65, DIPK2B, DZIP1, GFM1, NEXN, TOM1L1, PIGM,
CNTN4, SNRNP27, ZFP28, C14orf119, RNF111, NETO1, ZNF721, SIRT1, TPM3, IL6ST, GPRIN3, ELK4, DYNLT5, GHSR, COL6A6, LAPTM4B, MAN2A1, BBS10, DYDC2, ZNF254, CCDC88A, DACH2, MPDZ, ZNF430, TBC1D9,
TEP1, DSG2, DAZAP1, DCAF5
